Gene set: SUPHD1 (part 2 of 2)
Species: Homo sapiens
Database: Harmonizome dataset CCLE Cell Line Gene CNV Profiles
Description: cell line derived from haematopoietic_and_lymphoid_tissue (Cancer Cell Line Encyclopedia)
Set type: cell line
Association: gene-cell line associations by copy number variation of gene across cell lines
Measurement: copy number variation by microarray

Low copy number, continued:
TNFRSF13C, UQCRHL, FMNL2, HLA-DOB, CDC42EP3, LINC00160, PSMG1, BRWD1, NDUFAF7, PLEKHH2, SIK1, EML4, RNU12, ATP5MGL, CYB5R3, ZDHHC14, A4GALT, POLDIP3, LINC00189, TSPY4, TSPY3, FAM41C, FNBP1, ZNF295-AS1, ZBTB21,
BRINP3, YBEY, MCM3AP, PTPN1, C21orf58, EPHA2, HNRNPLL, KDM4A-AS1, KDM4A, ACTL8, MIR548AD, SRARP, SOS1, VIT, TCP10L, LINC00159, PAXBP1, MIS18A, EPCIP-AS1, EVA1C, SNORA80A, URB1-DT, SRSF7, MORN2, DHX57,
ARHGEF33, GEMIN6, PSMB9, HSPA1A, HSPA1L, LSM2, BAG6, SNORA38, MIR378F, IFNLR1, NIPAL3, MYOM3, PNRC2, GRHL3, GALE, LYPLA2, HMGCL, CNR2, FUCA1, SRRM1, IRAK2, WNT4, DDI2, SLC25A34, AGMAT,
FBLIM1, DNAJC16, CASP9, CELA2B, PLEKHM2, CYP1B1, XDH, CPNE4, UGT8, MIR577, TAOK1, NRXN1, LINC00112, CTRC, STXBP6, EFHD2, HLA-DRB5, COL18A1-AS1, LINC00339, ADARB1, MIR1278, MIR4760, SIM2, TRPM2, CDC42,
SLC37A1, SFPQ, ZMYM1, ZMYM6, GJB5, GJB4, DLGAP3, GJB3, GJA4, KRTAP19-8, CLSPN, AGO1, C1orf216, NCDN, ZMYM4, PHC2, ZNF362, MIR3605, ZSCAN20, TRIM62, AK2, AZIN2, HPCA, TMEM54, DSCAM-AS1,
HMGB4, ETS2, DSCR9, LPAR2, GMIP, PBX4, NDUFA6-DT, TFAP2E, PSMB2, KCNK12, SPEN-AS1, PRAMEF17, PRAMEF16, FHAD1, S100PBP, PRAMEF20, PIGP, THUMPD2, PRAMEF19, LOC391003, TMEM178A, TINAGL1, PEF1, LINC01226, DST,
CDKL4, LINC00313, PRL, NBAT1, SOD1, SCAF4, SOX4, MIR4695, ALDH4A1, TAS1R2, ARFGAP3, TTC3, EMC1, GRIK1-AS1, MRTO4, LOC100506730, MIR4776-2, MIR4776-1, LTN1, MIR1243, FAM241A, TIFA, AP1AR, TTC27, PCNT,
NBL1, KRTAP11-1, KRTAP21-3, KRTAP21-2, KRTAP21-1, KRTAP7-1, ARHGEF10L, ST3GAL3, RCC2, PADI3, ZBTB17, USP16, CCT8, MAP3K7CL, TSPEAR, RWDD2B, RPL11, ELOA, ELOA-AS1, ID3, PITHD1, HEATR5B, STRN, MRAP, URB1,
LINC02898, LOC388942, FAM43B, TMEM82, PLA2G2D, CAMK2N1, MUL1, RNF186, LINC01141, PLA2G2E, OTUD3, PLA2G2C, PLA2G2F, UBXN10, VWA5B1, KLHDC7A, PRRC2A, IL22RA1, HNRNPR, RCAN3AS, ZNF436-AS1, ZNF436, SRSF10, LOC284632, RCAN3,
STPG1, ASAP3, CHST11, NOTCH4, RUNX3, HSPB7, CLCNKA, LINC00479, MIR548AJ2, TMEM51-AS1, TEX46, TMEM35B, LOC653160, SMIM12, KIAA0319L, ATP13A1, ZNF101, LINC00663, UCHL5, FNDC5, RNF19B, CSMD2-AS1, VPS26C, LINC01061, MIR4684,
C1QA, EPHA8, MIR802, HIVEP3, ZBTB40, PADI2, FABP3, SLC6A5, SERINC2, UBA6, GNRHR, UBA6-DT, MYH9, KCNJ15, ZBTB8B, TSLIG1, RBBP4, BSDC1, FAM229A, TSSK3, LINC00113, DNAJC19, RASGEF1C, ARSJ, NHSL3,
YARS1, TPMT, NHLRC1, TMEM51, BACH1, HCRTR1, MIR4254, COL16A1, ZCCHC17, SNRNP40, NKAIN1, ZNF506, LINC00319, FAM167B, DCDC2B, CCDC28B, EIF3I, IQCC, TMEM234, MTMR9LP, IFFO2, TMEM39B, AGO4, SNHG8, NDST3,
SNORA24, AKR7A2, SLC66A1, AKR7A3, LARP4, NEUROG2, MIR302D, MIR302A, MIR302B, MIR302C, MIR367, LARP7, PLA2G2A, PACSIN2, PTP4A2, KHDRBS1, SPOCD1, LINC00115, GC, MFAP2, MUC7, AMBN, MICOS10, MICOS10-NBL1, KRTAP8-1,
FDCSP, ODAM, GLRX2, RO60, UGT2B4, EYA2, TTLL1, GRB10, E2F2, STAP1, TRAM1L1, SPEN, HP1BP3, SH2D5, CDA, KIF17, PINK1, TAP1, DIP2A, HTR1D, CLIC4, TRPC2, PCP4, IL1RAPL2, CELA2A,
PAK5, MECR, SMIM43, ANXA5, PP12613, HAUS2, LRRC57, SNAP23, ZNF106, CAPN3, MIR4492, UPK2, LDLRAD2, RPL23AP64, EPHA1-AS1, AGO3, FOXR1, KRTAP20-4, KRTAP6-3, KRTAP20-1, KRTAP22-1, KRTAP22-2, KRTAP6-2, KRTAP6-1, KRTAP20-3,
KRTAP20-2, MIR4253, KRTAP13-4, KRTAP13-3, KRTAP15-1, KRTAP13-1, MIR4327, KRTAP13-2, KRTAP27-1, KRTAP23-1, KRTAP26-1, KCNJ6, CD24, CLDN17, LINC00323, DSCAM-IT1, PLAC4, MIR3197, BACE2, CYYR1, C1QC, LOC645513, KRTAP24-1, KRTAP25-1, LINC00307,
CLDN8, SDC3, SNORD103C, MYOZ2, SYNC, HDAC1, ZBTB8A, MARCKSL1, HEMK2, FXR1, MIR4632, RNF144B, RNU6-48P, TMEM200B, CFAP107, RBM24, MIR548A1, MSH2, DHRS3, AADACL4, HES5, PLCH2, KDM1B, KIF13A, DEK,
LINC01426, ADGRB2, CEP170P1, HSPA4L, PLK4, SLC25A31, INTU, HCG26, HCP5, LCK, TXLNA, ABHD18, MFSD8, UBR4, ANKRD50, KPNA6, LINC00314, YTHDC1, RIPK4, AKR7L, YY1P2, LINC00161, METTL14, CXCL8, PF4,
CXCL3, CXCL5, CXCL6, PPBP, PPBPP2, CXCL1, ARLN, FABP2, DIP2B, DYRK1A, ABCG1, ZGRF1, SV2C, OPRPN, CABS1, EPHA5-AS1, DCK, MCAT, BIK, UTP3, JCHAIN, ENAM, RNF223, TSPO, NLRP6,
PGGHG, IFITM5, NCALD, AGRN, ALB, HTN1, HTN3, CSN1S2BP, PRR27, STATH, SULT1B1, CSN2, CSN1S1, SKI, FAAP20, LOC728040, FAT4, MIR2054, ELK2AP, GUSBP5, SMARCA5, TMEM87A, GANC, VPS39, FLJ36777,
GRPEL1, CHAT, TADA2B, LOC100129931, CFAP184, MIR4454, MRFAP1L1, BLOC1S4, LOC93622, S100P, MRFAP1, KIAA0232, DDOST, PRAMEF12, VPS11, HMBS, H2AX, C2CD2L, DPAGT1, ARCN1, HYOU1, SLC37A4, MIR3656, TRAPPC4, RPS25,
USP17L30, USP17L21, USP17L28, USP17L22, USP17L20, USP17L5, USP17L29, USP17L26, USP17L27, USP17L24, USP17L25, USP17L19, USP17L17, USP17L15, USP17L13, USP17L12, USP17L11, USP17L10, USP17L18, USP17L9P, USP17L6P, MIR3115, DDX6, KDM1A, CENATAC,
HUNK, CDPF1, PKDREJ, GTSE1-DT, TRMU, GTSE1, TTC38, PPARA, TCEA3, TTC34, SERHL, MMEL1, DELEC1, ATL2, RRP7A, NOAZFP, IL15, HLA-DQA1, TMPRSS11A, CCNA2, EXOSC9, RIPPLY3, PDPN, KRTAP19-7, KRTAP19-2,
KRTAP19-3, KRTAP19-1, KRTAP19-6, KRTAP19-4, KRTAP19-5, LINC01128, MX2, EPAS1, RCAN1, LRRTM3, PUM1, MIR378D1, GRSF1, LOC100133286, SNORD103B, SNORD103A, TMPRSS11GP, MIR548I2, LINC00111, MAD2L1, PADI1, LOC441025, ANGPTL7, MTOR-AS1, MTOR,
JAKMIP1, SRM, EXOSC10, AFP, MMAA, SNORD99, SNORA61, SNHG12, C4orf51, SNORA16A, SNORA44, RAB42, RNU11, TRNAU1AP, TAF12, FAM8A1, NUP153, OPRD1, SRSF4, TNFRSF1B, MIR4639, MYLIP, AADACL3, SLC44A1, HLA-DQB2,
EIF4G3, MICA, ATP5IF1, DNAJC8, C4orf33, XKR8, RPA2, PPP1R8, SCARNA1, STX12, THEMIS2, MED18, EYA3, SESN2, GYPA, LOC100294145, PRSS12, FTLP10, TMPRSS11B, TMPRSS11BNL, COX18, DYNC2I2, JADE1, SPTAN1, CXCL2,
PF4V1, MIR4798, PARVG, PNPLA3, NAA11, GK2, TTLL12, IFITM2, IFITM3, IFITM1, LOC284933, CSN1S2AP, SULT1E1, NUP50-DT, KIAA0930, MIR1249, UPK3A, YTHDF2, GMEB1, NLRX1, ABCG4, NHERF4, HINFP, CENPC, TTC36,
TMEM25, ELMOD2, UCP1, CLGN, USP38, LOC100506801, ALPL, MAN2B2, PLA2G5, MIR572, HS3ST1, TREH, PHLDB1, CXCR5, EPGN, BCL9L, PRXL2B, WFS1, MIR4762, WNT7B, PRR34-AS1, PRR34, LINC00899, LOC730668, MIRLET7A3,
MIRLET7B, MIR4763, MIR4251, PRDM16-DT, ACTRT2, NCMAP, LDLR, RAP1GAP, LOC650293, HMX1, FGF2, NUDT6, GYPE, IL21, CETN4P, BBS12, IL2, BBS7, TBC1D14, SPRY1, LINC01091, PTPRU, CELA3B, ALG12, TMPRSS11D,
LOC440704, HHIP, HHIP-AS1, ABCE1, PIM3, IL17REL, USP53, MIR3619, IFI6, DRD5, FGR, FSHR, MIR3138, LOC285484, MAD2L2, FBXO2, FBXO6, FBXO44, UBIAD1, DISP3, MOB1B, TARDBP, MASP2, EPB41, EFCAB6-AS1,
HTRA3, TRMT44, GMPR, MIR551A, RER1, PEX10, PANK4, CIROZ, LRRC38, PRDM5, PDE5A, TNIP3, PGRMC2, MIR4417, STK17A, MIR4535, LOC728730, ALPK1, MPZL2, CD3E, CD3D, RTL6, UBE4A, CD3G, MAP4K3,
ATP5MG, LOC100131626, BMP2K, PAQR3, SLC4A4, PHACTR4, SAMM50, CSRNP3, UBASH3A, C1orf159, LINC01095, MIR4274, MDS2, ADAMTS1, GALM, LSM6, CRMP1, PDE1A, RIBC2, SMC1B, CDKL2, ODAPH, RCHY1, THAP6, RUNX1-IT1,
LOC100129534, DRC12, B4GALNT4, AFM, IFT46, SCOC-AS1, SCOC, SOWAHB, TMCO4, AREG, AMTN, LOC115110, PRDM8, LOC90834, ZBED4, BLTP1, PAX7, GALNT14, USP48, SNORA19, LOC284661, MX1, KCNE1, APTR, TUBGCP6,
OTUD4, MOV10L1, FAM76A, TBC1D9, WDR1, CD164L2, GPR3, SYTL1, LOC644961, TMEM222, RPL21P28, CPEB2, DRAXIN, NPPA, NPPA-AS1, NPPB, KIAA2013, IGSF21, TAPT1, FGFBP2, FGFBP1, TAPT1-AS1, LINC00486, ACOX3, LINC00207,
LINC00229, NAAA, SDAD1, PPEF2, CXCL9, CXCL11, CXCL10, SCARB2, STBD1, NUP54, ART3, POU4F2, WRAP73, TPRG1L, DTNBP1, TIGD4, PTAFR, SMPDL3B, RSBN1L, CD96, LARP1B, RABL2B, ADRA2C, LINC02909, IRAG2,
SMIM1, KCNB2, GFOD3P, HSCB, MIR4450, LINC01134, MIR100, MIRLET7A2, LINC01346, UMODL1, CCNG2, MRPL1, LRRC47, C1orf174, DFFB, MPZL3, THY1, C1QTNF5, RNF26, MFRP, USP2-AS1, SCN4B, USP2, ANXA3, ZNF518B,
CHEK2, MCAM, ADAMTS5, MIR4759, CSN3, PRDM15, TECRL, RASSF6, EIF3A, EREG, USO1, BTC, CAPZB, NBPF3, TNFRSF14, FGF5, BRD1, PCAT4, CNTNAP5, TLE2, STON1-GTF2A1L, GTF2A1L, SCN2B, LINC00989, ADAD1,
NDST4, LINC00616, SLC7A11-AS1, NPFFR2, NOCT, ANAPC10, GYPB, FXYD6, MEDAG, EPHB2, RASGEF1B, HDAC10, MAPK12, BMP3, C1QB, LINC00575, TMEM150C, ENOPH1, HNRNPDL, PANX2, IL10RA, COQ2, HPSE, AHDC1, MIRLET7BHG,
G3BP2, RMDN2, FCN3, MAP3K6, WASF2, WDTC1, SLC9A1, CPEB2-DT, AGTRAP, MTHFR, CLCN6, TBL1XR1, SMAD1, C1QTNF7, MPPED1, CAP2, BACE1-AS, BACE1, SETD7, CEP164, RNF214, ID4, PCDH18, PCDH10, CCDC27,
RUFY3, SEPTIN11, CCNI, CNOT6L, SNHG3, RCC1, POLR1D, PNPLA5, LYAR, OTOP1, TMEM128, ZBTB49, PTPN12, UGT2A2, NUP50, CBL, MIR3140, PDE9A, MIR4453HG, MIR4453, FREM3, PARM1, CERK, LUZP1, MIR548AC,
LINC01587, ANTXR2, SMR3A, ARHGEF16, GPR78, SYT14P1, ANKRD17, MTIF3, RASL11A, GTF3A, CAPN13, SNORD102, SNORA27, RPL21, SLC7A11, FNDC10, MIB2, FBLN2, FXYD2, FXYD6-FXYD2, MSX1, MAPK11, PRKG2, DOP1B, MIR575,
GPAT3, ABRAXAS1, HELQ, MRPS18C, PLAC8, MLC1, BLID, MIR125B1, SYNPO2, ATP5PF, GABPA, TEX26-AS1, AFAP1-AS1, KRT75, DUX4L7, CAMKMT, LINC00898, ZSWIM6, TTC29, CD38, ZBED11, CC2D2A, LINC00398, RAB33B, MEGF6,
S100B, LOC646471, MTFR1L, SELENON, PAQR7, DDX21, AUNIP, NDNF, KMT2A, WDR4, TRNP1, TENT5B, MIR155, LINC00515, LDLRAP1, LINC01094, GSX1, JAML, PCSK7, TAGLN, LOC100652768, PARVB, GRAMD4, CRIPAK, TRIM29,
SMR3B, LOC100129917, MIR1973, UGT2A1, OAF, NFAM1, SIRAL2, MST1L, LINC01097, LINC01096, MIR5091, NKX3-2, NICOL1, ASPNAT, TACC3, TMEM129, SLBP, FAM53A, DDX50, TLCD5, MIR3917, IGF1R, STMN1, USPL1, FHDC1,
ATXN10, MRPL39, MIR3201, LOC550113, CPZ, RNF212, TMED11P, USP12, THAP9-AS1, THAP9, SLIT2-IT1, SSU72, ATAD3A, TMEM240, APOA4, FAM3B, LOC649133, CYTL1, MGARP, NDUFC1, HMGB1, SYF2, RSRP1, PLXNB2, SULT4A1,
ALPG, SEC31A, COPS4, PDIK1L, FAM110D, ZNF593, SLC30A2, TRIM63, CNKSR1, CATSPER4, SH3BGRL3, CEP85, JAM2, APP, SNORD73A, FAM47E-STBD1, PLOD1, PRSS48, MFN2, MORN1, BST1, FBXL5, URAD, CDX2, TBCEL,
SLC75A1, SH3BP2, EXTL1, E2F3, SIDT2, MIR1296, SMIM20, PDX1, MTHFD2L, LOC100130872, SPON2, ATP5ME, MYL5, SLC49A3, POU2F3, KDF1, ADAM22, LINC00158, MIR155HG, SHROOM3, CXCL13, CEP104, PCGF3, PAFAH2, EPHA5,
MIR218-1, NSG1, SC5D, STX18, MACO1, RNU6-34P, RNU6-33P, PIK3R1, HLCS, BOD1L1, LINC01085, ARHGAP8, MIR943, SHISAL1, MIR4480, HDAC4, RRP7BP, RAD51B, SLC46A3, POMP, ACR, PIR, RNF150, MIR100HG, PLRG1,
FGG, FGA, PACRGL, FAM86EP, PRAMEF10, PRAMEF4, SIK3-IT1, MXD4, HAUS3, MIR4800, APOA5, APOC3, ZPR1, AFAP1, TMEM154, DENND6B, FBLN1, CD52, UBXN11, RPS3A, SH3D19, MST1P2, PLCB1, LOC340017, MAN1C1,
NOP14-AS1, NOP14, PAN3-AS1, PSAPL1, ARFIP1, GAB1, MIR1976, RPS6KA1, HMGN2, HGFAC, LRPAP1, ZNF141, SOD3, MIR573, SLC34A2, NPY2R, SCLT1, ZNF876P, ANAPC4, SEPSECS, MTUS2-AS1, SPATA21, SFN, NUDC, HTT-AS,
GRIK1-AS2, MIR4275, CLNK, LINC00426, RBPJ, RBM19, UVSSA, LINC00297, MAEA, LINC00544, UBL3, TMEM52, CALML6, CELSR1, NELFA, SCARNA22, LETM1, TMPRSS11F, NECTIN1, CRIM1, LINC00955, PRMT9, MAPK8IP2, PIR-FIGF, THADA,
SH3TC1, SFRP2, LRAT, RNF175, TLR2, RBM46, MIR4493, FGB, POLN, GRK4, PIGV, ZDHHC18, ELF2, PRDM2, ANKRD20A5P, APOA1, BUD13, BSX, LOC341056, HSPA8, CRTAM, CLMP, CRYBG2, ABCA11P, LOC100505912,
SELENOO, TRABD, CRELD2, FAM47E, RGS12, EDNRA, TMPRSS13, ADD1, CISH, FHIP1A, SFI1, TNIP2, DHDDS, PAFAH1B2, DOK7, ZNF732, GNB1, SEL1L3, MAP9, CIDEA, PI4K2B, SEPSECS-DT, ZCCHC4, PDE6B, CEP76,
PABPC4L, NR0B2, PTPN2, GPATCH3, GPN2, PSMG2, AFG3L2, TUBB6, TP73, GRIA2, ZNF721, HSPG2, TMEM50A, PHF21B, MIR3156-2, FGFR3, EVC, MAB21L2, PUDP, SCO2, SYCE3, KLHDC7B, GABRD, TECTA, CXADRP3,
TMEM184C, ARSA, FGF13, LINC00499, OR8D4, OR6X1, OR4D5, OR6T1, CYP4F35P, MIDEAS, ANXA2P1, MIR4799, LAP3, MED28, CLRN2, OR10S1, VWA5A, GLRB, TDO2, ASIC5, GUCY1B1, SERHL2, LIN54, OR8G2P, JHY,
ZNF683, LIN28A, PIGG, PTBP3, MIR3688-1, MIR3688-2, RPL23AP82, C4orf46, ETFDH, PPID, NADK, TMEM225, MIR548T, ATP5F1EP2, PDGFC, MAPKAPK3, DHX15, LMF2, MIOX, NCAPH2, ADM2, FAM193A, LDC1P, MIR4526, AFG2A,
NAF1, SEH1L, HNRNPCL2, PRELID3A, TBC1D19, SPIRE1, CFAP418-AS1, FBXW7, OR6M1, SLC10A7, POTEC, NSD2, TMPRSS4, CCKAR, HSP90AB2P, STIM2, CROCCP2, FGFRL1, IDUA, SLC26A1, ARID1A, CHKB-DT, SHANK3, RNF4, DCAF16,
MIR5190, ZNF202, QDPR, LDLRAD4-AS1, OR10G4, OR10G9, OR10G7, OR8B2, OR8B3, OR8B8, OR8D2, OR10G8, IP6K3, OR8G5, OR8G1, PAN3, OR8D1, DFFA, RXFP1, OR8B4, MND1, TRIM2, THAP3, PHF13, TMEM144,
HNRNPD, ADGRA3, FNIP2, GAK, FYRD1, PANX3, SIAE, OR8B12, EFCAB6, OR8A1, SCUBE1, GASK1B, LGI2, KATNAL1, CEP192, MSANTD1, KCNIP4-IT1, LOC339622, TIAM1, DEFA10P, CORT, CENPS-CORT, CENPS, PGD, DNAJC11,
STX18-AS1, MIR3167, KIRREL3-AS3, TYMP, ZNF519, HEPN1, HEPACAM, SPA17, MC2R, MC5R, ROBO4, GBA3, CYP1B1-AS1, TBL1X, CFAP99, NCAPG, ERG, AKAP13, RAPGEF2, ESAM, NRGN, VSIG2, VPS13D, TAS1R1, CSMD2,
PROM1, HLA-DRB6, RAB28, SEMA6A, PRMT2, TKTL2, TMA16, BIN1, HTT, TRPC3, BACH2, ROBO3, PCDH7, PRKCE, SIK3, NBPF1, STOX1, CCDC15, GRIK1, CHKB, FAM184B, ADAMTS3, DCHS2, GPR12, RBP7,
EVC2, LZIC, NMNAT1, CTNNBIP1, MSANTD2, ZNF827, EIF4ENIF1, SHISA2, CCDC149, MIMS1, KSR2, PPARGC1A, ZFYVE28, TMEM218, SENCR, KCNJ1, FLT3, ARHGEF12, PIK3CD-AS1, PIK3CD, MAML3, KIRREL3-AS2, ITPRIP, IL1RN, NCK2,
CDC42SE2, SLC5A10, TMEM131L, DSCAM, RNF6, UBE4B, NOL9, PLEKHG5, TNFRSF25, ANP32CP, TPTE2P6, CPLX1, ANKRD30B, HES2, ESPN, MIR4252, DEFB131A, RNMT, NPY1R, NPY5R, FLI1, MIR3147, ANK2, GRAMD1B, GARIN1B,
FEZ1, KCNJ5-AS1, TEX26, MIR4689, CPAP, ZBTB48, IGFBP7-AS1, MIR3667HG, SLC2A7, MTMR6, RUNX1, KIF1B, FLT1, NUP58, CDK8, RNF17, RPL22, RNF207, GPR153, HES3, C1QTNF9, PABPC3, B3GALT2, HYLS1, PUS3,
ANKRD28, LINC00317, ALK, STT3A, PATE4, ACRV1, CHEK1, PATE1, PATE2, PATE3, AMER2, KCNJ5, PTCHD1-AS, RASGRP3, CFAP74, KLHL21, TMEM175, DGKQ, PCOTH, C1QTNF9B, SPATA13-AS1, GRID1, ENO1-AS1, ENO1, GPR157,
MIR34A, SLC2A5, ICMT, ECE1, LTBP1, GUCY1A1, JARID2, SORL1, DDX25, RPUSD4, C2CD2, FHIT, UGT2B11, D21S2088E, LOC100132078, JMJD1C, SLC35E2B, MMP23B, LINC00308, SIRAL1, SRPRA, FOXRED1, C11orf87, EI24, RHCE,
MICU2, SMIM35, LINC00327, TTC28, GK3, MSMO1, MIR578, FAM218A, MIR2276, SLIT2, ABLIM2, SCD5, LNX2, SEC24D, CA6, SKA3, MRPL57, SAP18, FRAS1, ZDHHC20, LMO7DN, EGOT, LINC00900, KCNAB2, GSEC,
CDON, MIR4491, ATP12A, COLCA1, POU2AF3, TIRAP, WASF3, SLC37A2, POU2AF2, CHD5, BASP1P1, LCORL, ST3GAL4, TRIM61, MIPEP, KLHL2, TRIM60, CBR3-AS1, APELA, FDX1, COL23A1, UCHL3, COMMD6, RDX, N4BP2L1,
ZNF14, LOC400736, CCDC158, HSPH1, SHROOM2, ARHGAP20, DSCAML1, ZAR1L, DCPS, CAMK2D, POU2AF1, SNX19, LAYN, MIR34C, MIR34B, HOATZ, TAFA5, CDKAL1, MMP23A, SACS, ACOT7, IL17D, TMEM192, CFAP299, EEF1AKMT1,
ZC3H12C, C1orf94, TBC1D22A, RNU6-78P, KAZN, LINC00320, SPMIP2, CCNA1, SERTM1, TMEM123, STARD13-AS, GPBP1, ANKK1, VAMP3
